# TG(20:1(11Z)/20:3n6/20:4(5Z,8Z,11Z,14Z))

Organism: Homo sapiens
Source: Harmonizome dataset HMDB Metabolites of Enzymes
Set type: metabolite
Association: protein-metabolite associations by manual literature curation
Measurement: association by literature curation

Genes (34):
- PNLIP (pancreatic lipase)
- DGAT2 (diacylglycerol O-acyltransferase 2)
- DGAT1 (diacylglycerol O-acyltransferase 1)
- CETP (cholesteryl ester transfer protein)
- CES1 (carboxylesterase 1)
- APOE (apolipoprotein E)
- LIPA (lipase A, lysosomal acid type)
- MOGAT3 (monoacylglycerol O-acyltransferase 3)
- CD36 (CD36 molecule (CD36 blood group))
- SLC27A1 (solute carrier family 27 member 1)
- APOA5 (apolipoprotein A5)
- MOGAT1 (monoacylglycerol O-acyltransferase 1)
- CPT1B (carnitine palmitoyltransferase 1B)
- LPL (lipoprotein lipase)
- MTTP (microsomal triglyceride transfer protein)
- APOC3 (apolipoprotein C3)
- PNPLA3 (patatin like domain 3, 1-acylglycerol-3-phosphate O-acyltransferase)
- MOGAT2 (monoacylglycerol O-acyltransferase 2)
- APOA1 (apolipoprotein A1)
- APOA4 (apolipoprotein A4)
- CPT2 (carnitine palmitoyltransferase 2)
- MGLL (monoglyceride lipase)
- PLB1 (phospholipase B1)
- LIPG (lipase G, endothelial type)
- P4HB (prolyl 4-hydroxylase subunit beta)
- PNLIPRP1 (pancreatic lipase related protein 1)
- APOB (apolipoprotein B)
- LIPE (lipase E, hormone sensitive type)
- LIPC (lipase C, hepatic type)
- PNLIPRP2 (pancreatic lipase related protein 2 (gene/pseudogene))
- PNPLA4 (patatin like domain 4, phospholipase and triacylglycerol lipase)
- LIPF (lipase F, gastric type)
- CPT1A (carnitine palmitoyltransferase 1A)
- CEL (carboxyl ester lipase)

Link: http://www.hmdb.ca/metabolites/HMDB50650
